Organism: Homo sapiens
Source: Human Protein Atlas

Genes (308):
NUCKS1 CADM4 SESTD1 WDR45B LMOD1 UBE2R2 DONSON CASKIN2 PEX11G CCDC7 SLC13A3 SOS2 RHBDD1 ZCRB1 ZNF624 ZNHIT6 PSAT1 PATZ1 PRTFDC1 RFTN2 BMI1 TASOR CCDC174 KRABD2 SALL1
GPR17 BAX CARHSP1 ESF1 ZNF81 PACSIN3 CNDP2 SLC35B2 PDGFRL USP12 HIPK2 ABCF1 NUDT1 AKR1B15 CASC3 NEO1 VPS4A ZSWIM6 SPOUT1 HMG20B SEPTIN4 PCDHB16 SHISA2 UBXN1 EEIG1
NFYB CCNI2 NAALADL2 PPM1B IL11RA NTN5 CENPB CAPN9 SHQ1 CLPX POU3F3 ZNF644 ASB4 LLGL1 LAS1L WDR44 IL9 KXD1 KRCC1 DEPTOR FAT4 CNKSR3 RHOBTB3 ANKRD40 ZNF678
ZSCAN29 MGME1 TXNIP FRA10AC1 MYOT BCHE PFKFB1 HBP1 IKZF2 MXI1 DOCK1 ULK2 ZCCHC24 CDIN1 INO80E GM2A HMGB1 SPPL3 ZBTB47 H2AX KLRK1 FOXO4 BLTP1 GAPDHS PROX1
SLC39A11 FUT4 ENSG00000289027 ARHGEF10 CLIC4 GUCA1B POC1B-GALNT4 AKAP3 KLRC4 SET TFCP2 TMEM79 ARID4B CPQ TAPT1 SHPK GCDH SSNA1 SORCS2 NLRP14 HNRNPH3 B3GNT9 POLDIP3 GALK1 ZC3H13
STRIT1 RABEP1 RAB40B ERBIN GPATCH3 POGK HIRIP3 EBF4 SPATA22 PMF1 RNF144A PI16 ZNF664 WDFY3 CHD4 RBMXL1 GCLC RTTN ZBTB12 TMEM225B CLCC1 RRP1B BBS2 DDO C1orf198
GXYLT2 WWC3 DYNC1LI2 PPDPF CEP192 TRAPPC6A ADAM10 ELK4 TJP2 RBM17 SMARCC1 WDR83 ZFP91 ZFPL1 RGCC QKI H2AZ2 SCRIB POLA1 FAM149B1 OTUD7B UCN HES6 LRRCC1 MOB3B
ATP6V1E2 SLC25A48 DCAF17 ZNF622 METTL16 ZMAT1 STYX CORO2B ARHGAP19 GSTZ1 ADARB2 KICS2 FBXL7 GPSM2 CILK1 SLC48A1 LIMCH1 HNRNPA1L3 GPATCH8 ZNF572 TCF12 TUT1 PLPPR1 RPS27 CRTC3
WDFY2 RPL36AL TRIR SNX11 CUTC MID1IP1 CSF1 AK4P3 ABCG1 TMEM31 RRP8 BAZ2B PTGDS POMT2 HEY2 IRF2BP2 CASP9 PTPN11 FBRS POLI MAF1 FAM228B ZHX2 PKDREJ HJV
KLRC3 SFT2D2 MIF4GD TAX1BP3 ANKIB1 AATF BRD9 PROSER1 ZBTB37 GLIPR2 ZFYVE16 AKAP19 PHGDH EQTN ELMOD3 EML1 BRD3 ZFP69 DHFR ENSG00000288695 UBIAD1 ZMYND11 PDE8B FBF1 MTA2
YJU2 KIAA0930 COX8C AP3B1 XRRA1 LOC128125817 NFE2L2 GPC2 TULP4 C11orf65 SETD7 CORO1C NFKBIB IGSF11 RPS26 STAG3 ENSG00000255641 ZBTB5 NOL12 KYAT1 ENSG00000284512 KIF6 FTCDNL1 ZNF621 RHCE
ANKRD44 CLCN2 BRD7 TRIP12 VMP1 ZSCAN21 CDH20 MBNL1 KIF5B KIF1C TLE4 DAAM2 RACGAP1 OR1E2 ZNF506 MEGF10 CEP350 FANCB FAM120C GABPB2 FBXW10B TESK2 NBR1 DMAC2L SREBF1
NAV1 CXorf38 FGF1 GPRC5B HYCC1 FERMT2 CYP4F3 SDCCAG8

Gene class: Brain expression cluster 13: Oligodendrocytes - Mixed function
